Disease: medulloblastoma
Species: Danio rerio
Database: Alliance of Genome Resources disease annotations
Description: An infratentorial cancer that is located in the lower part of the brain and is a type of primitive neuroectodermal tumor.
Identifier: DOID:0050902
Synonyms: brain medulloblastoma; circumscribed arachnoidal cerebellar sarcoma; CNS PNET; CPNET; desmoplastic medulloblastoma; desmoplastic medulloblastomas
Parent terms: is a infratentorial cancer; is a Primitive Neuroectodermal Tumors
Child terms with annotated genes: childhood medulloblastoma (2)
Evidence codes: IEA electronic annotation

Associated genes (24):
- apc (APC regulator of WNT signaling pathway): implicated via orthology, IEA based on APC (Hsa)
- brca2 (BRCA2 DNA repair associated): implicated via orthology, IEA based on BRCA2 (Hsa)
- cdk6 (cyclin dependent kinase 6): marker via orthology, IEA based on CDK6 (Hsa)
- ctnnb1 (catenin beta 1): implicated via orthology, IEA based on CTNNB1 (Hsa)
- ctnnb2 (catenin, beta 2): implicated via orthology, IEA based on CTNNB1 (Hsa)
- elp1 (elongator acetyltransferase complex subunit 1): implicated via orthology, IEA based on ELP1 (Hsa)
- gpr161a (G protein-coupled receptor 161a): implicated via orthology, IEA based on GPR161 (Hsa)
- gpr161b (G protein-coupled receptor 161b): implicated via orthology, IEA based on GPR161 (Hsa)
- gstm.1 (glutathione S-transferase mu, tandem duplicate 1): implicated via orthology, IEA based on GSTM1 (Hsa)
- gstm.2 (glutathione S-transferase mu tandem duplicate 2): implicated via orthology, IEA based on GSTM1 (Hsa)
- gstt1a (glutathione S-transferase theta 1a): implicated via orthology, IEA based on GSTT1 (Hsa)
- gstt1b (glutathione S-transferase theta 1b): implicated via orthology, IEA based on GSTT1 (Hsa)
- ifng1 (interferon gamma 1): implicated via orthology, IEA based on Ifng (Mmu)
- ifng1r (interferon gamma related): implicated via orthology, IEA based on Ifng (Mmu)
- kdm4b (lysine demethylase 4B): marker via orthology, IEA based on KDM4B (Hsa)
- kdm4c (lysine demethylase 4C): marker via orthology, IEA based on KDM4C (Hsa)
- mycn (MYCN proto-oncogene, bHLH transcription factor): implicated via orthology, IEA based on MYCN (Hsa)
- pdgfra (platelet-derived growth factor receptor, alpha polypeptide): marker via orthology, IEA based on PDGFRA (Hsa)
- ptch1 (patched 1): implicated via orthology, IEA based on Ptch1 (Mmu)
- ptch2 (patched 2): implicated via orthology, IEA based on PTCH2 (Hsa), Ptch1 (Mmu)
- smo (smoothened, frizzled class receptor): implicated via orthology, IEA based on Smo (Mmu)
- sufu (suppressor of fused homolog (Drosophila)): implicated via orthology, IEA based on SUFU (Hsa), Sufu (Rno)
- tp53 (tumor protein p53): marker via orthology, IEA based on TP53 (Hsa)
- tsc2 (TSC complex subunit 2): implicated via orthology, IEA based on TSC2 (Hsa)

Further genes annotated to more specific terms (2):
ddx3xb, ddx3xa
